Gene set: chi3l1
Organism: Homo sapiens
Source: Harmonizome dataset GeneRIF Biological Term Annotations
Set type: biological term
Association: gene-biological term associations from literature-supported statements describing functions of genes
Measurement: association by literature curation
chitinase 3-like 1 (cartilage glycoprotein-39). Chitinases catalyze the hydrolysis of chitin, which is an abundant glycopolymer found in insect exoskeletons and fungal cell walls. The glycoside hydrolase 18 family of chitinases includes eight human family members. This gene encodes a glycoprotein member of the glycosyl hydrolase 18 family. The protein lacks chitinase activity and is secreted by activated macrophages, chondrocytes, neutrophils and synovial cells. The protein is thought to play a role in the process of inflammation and tissue remodeling. [provided by RefSeq, Sep 2009] (NCBI Entrez Gene Database, 1116)

Genes (6):
CHI3L1 CHIA HMGA2 NFKB1 AKT1 CHIT1
